GAD Gene-Disease Associations
Organism: Homo sapiens
Source: Harmonizome
Gene-disease associations curated from genetic association studies

STK11 (adenocarcinoma; carcinoma, large cell; carcinoma, squamous cell; lung neoplasms; disease cluster belonging to disease group cancer (Genetic Association Database))
NOS3 (diabetes mellitus, insulin-dependent; diabetes mellitus, type 1; diabetic nephropathies; diabetic nephropathy; proteinuria; disease cluster belonging to disease group immune (Genetic Association Database))
MLH1, MMP3 (colorectal cancer.; A large intestine cancer that is located_in the colon and/or located_in the rectum. (Human Disease Ontology, DOID_9256))
LTA (chronic immune thrombocytopenic purpura.; disease cluster belonging to disease group immune (Genetic Association Database))
CFTR (cystic fibrosis; exocrine pancreatic insufficiency; steatorrhea; disease cluster belonging to disease group other (Genetic Association Database))
SPINK1 (diabetes, type 2; pancreatitis, tropical calcific; disease cluster belonging to disease group other (Genetic Association Database))
USH2A (recessive retinitis pigmentosa; disease cluster belonging to disease group other (Genetic Association Database))
TPMT (autoimmune diseases; skin diseases, vesiculobullous; disease cluster belonging to disease group immune (Genetic Association Database))
MIR196A2 (carcinoma, hepatocellular; hepatitis b, chronic; lcc - liver cell carcinoma; liver neoplasms; lymphatic metastasis; disease cluster belonging to disease group cancer (Genetic Association Database))
MTHFR (cobalamin deficiency; A vitamin metabolic disorder that results from low blood levels of vitamin B12. (Human Disease Ontology, DOID_0050731))
NPHS1 (congenital nephrosis; disease cluster belonging to disease group developmental (Genetic Association Database))
JAK2 (leukemia, myeloid; myeloid leukemia; thrombocythemia, essential; thrombocythemia, hemorrhagic; thrombosis; disease cluster belonging to disease group cancer (Genetic Association Database))
VDR (birth weight; spinal osteophytosis; disease cluster belonging to disease group unknown (Genetic Association Database))
ABO (mucositis; pharyngeal diseases; stomatitis; disease cluster belonging to disease group unknown (Genetic Association Database))
RASSF1 (lung cancer; colorectal cancer; esophageal cancer; head and neck cancer; disease cluster belonging to disease group cancer (Genetic Association Database))
SURF1 (deficient cytochrome c oxidase assembly; disease cluster belonging to disease group other (Genetic Association Database))
INS (size at birth; disease cluster belonging to disease group normalvariation (Genetic Association Database))
CBS, F5, MTHFR (activated protein c resistance; hyperhomocysteinemia; thrombophilia; venous thrombosis; disease cluster belonging to disease group cardiovascular (Genetic Association Database))
HFE, HLA-A, HLA-B (hemosiderosis; porphyria cutanea tarda; disease cluster belonging to disease group unknown (Genetic Association Database))
SLC3A1 (cardiomyopathy, hypertrophic; hypertension; hypertrophic cardiomyopathy; disease cluster belonging to disease group cardiovascular (Genetic Association Database))
ITPR1, PEAR1, VAV3 (platelet signaling; disease cluster belonging to disease group hematological (Genetic Association Database))
XRCC2 (lung cancer; skin cancer, non-melanoma; disease cluster belonging to disease group cancer (Genetic Association Database))
FAS, FASLG (sjogren's syndrome, primary; disease cluster belonging to disease group immune (Genetic Association Database))
NOTCH3 (cerebral arteriopathy; leukoencephalopathy; disease cluster belonging to disease group cardiovascular (Genetic Association Database))
BRAF, KRAS (adenocarcinoma; colonic neoplasms; liver neoplasms; microsatellite instability; disease cluster belonging to disease group cancer (Genetic Association Database))
HBB (hemoglobinopathies; thalassemia; disease cluster belonging to disease group hematological (Genetic Association Database))
GNAS (hypertension; autonomic nervous system dysfunction; disease cluster belonging to disease group cardiovascular (Genetic Association Database))
TLR4 (albuminuria; diabetes mellitus; hypertension; hypertrophy, left ventricular; left ventricular hypertrophy; disease cluster belonging to disease group unknown (Genetic Association Database))
PON1 (cholesterol, hdl; paraoxonase activity; disease cluster belonging to disease group metabolic (Genetic Association Database))
IL1RN (staphylococcal infections; sudden infant death; disease cluster belonging to disease group infection (Genetic Association Database))
